Organism: Homo sapiens
Source: DSigDB
Evidence: Therapeutic Target Database

Inhibitor (4):
MMP1, MMP12, MMP13, MMP7

Compound: CHEMBL263501
